basement membrane organization (GO:0071711)
Caenorhabditis elegans, WormEnrichr library GO Biological Process AutoRIF

Set type: genes linked to the term through PubMed papers that mention both

Genes (15):
- aex-3 (MAP kinase-activating death domain protein)
- agr-1 (Agrin)
- cle-1 (Collagen alpha-1(XVIII) chain;Endostatin domain-containing protein;Fibronectin type-III domain-containing protein)
- dbl-1 (Protein dbl-1)
- egl-17 (uncharacterized protein)
- egl-20 (Protein Wnt)
- ida-1 (Receptor-type tyrosine-protein phosphatase-like ida-1)
- rab-3 (Ras-related protein Rab-3)
- unc-129 (BMP-like protein unc-129)
- unc-31 (Calcium-dependent secretion activator)
- unc-40 (Netrin receptor unc-40)
- unc-5 (Netrin receptor unc-5)
- unc-52 (Basement membrane proteoglycan;Basement membrane-specific heparan sulfate proteoglycan core protein;Ig-like domain-containing protein)
- unc-6 (Netrin unc-6)
- unc-64 (Syntaxin-1A homolog)
